Organism: Homo sapiens
Source: GTRD 20.06 (part 5 of 7)
Method: at least one ChIP-seq meta-cluster of the factor in the promoter, -1000 to +100 bp from the transcription start site

Bound genes, continued:
CC2D2B, SLC39A14, PRDM6-AS1, AC004908.2, RPL27, PSME3, WDR5B-DT, GID8, ADAMTS9, UGT8, AC007283.1, CARNMT1, IRX4, UGGT2, ARL6, ENSG00000275646, PTGES2, ZNF845, NUDT4, FBXO2, AL121760.1, C11orf71, LOC105373418, RPA1, PHLDA3,
ENSG00000245694, CFAP92, SUCLG1, DNAJC21, DDI2, SLC12A5, ZG16B, MAP1B, ENSG00000257477, PPAN, GABBR1, RPL17-C18orf32, PGAP4, NKAPL, OSMR, CBFA2T3, TRA2A, ENSG00000249485, CARMIL1, LINC02361, KIF1C, SGCA, KAT2A, ZNF691-DT, ENSG00000265342,
E2F1, PCYOX1, TAX1BP3, FAM168B, CSE1L-DT, SMAD1-AS2, MIR4258, WASHC5, ENSG00000232022, CCS, NCAPH, PRMT3, NBPF11, VEGFB, CYP21A2, PLA2G15, PTK2B, ENSG00000271959, AC112219.2, LRRC8C, SLC22A7, ENSG00000268858, TMEM105, LIPA, RNU6-40P,
RPLP1, HSD17B7P2, CPA1, APOM, RBX1, SCD5, GRK3, SNCG, MAP7D1, AL033528.2, PABPC1, LYPLA1, CYCS, PVT1, RABIF, MIR9-1, KIDINS220, PDE3B, PARP12, ADGRG6, DOLPP1, ENSG00000226007, THUMPD3, ATP1A1, ENSG00000219095,
ENSG00000234336, PSKH1, HEATR1, UBB, OCIAD1, ZFP82, CAND2, DCAF4, PHAF1, LYRM7, ENSG00000267416, CFAP46, GSTCD, HYAL1, ENSG00000260152, LINC00523, ENSG00000283321, MIR762HG, RBCK1, FARSB, LRRC24, MTHFD2L, SAMD8, CROCCP2, RUVBL1-AS1,
BCORL1, OSGEP, SPATA20, ZNF592, PDXP, GATA3, DENND6A-DT, DYRK2, RUNDC3A, COX17, NAGK, SLC25A14, DSEL, GPR101, HSF2, GPR158, PRAME-AS, ZNF69, SLC25A13, CIART, LINC-PINT, ATP6V1E1, RELL2, RPL37A-DT, UQCRH,
RBMX2, TIGD6, ENSG00000277708, REDIC1, SYNGAP1, CDCP1, GTF3C2-AS2, OTUD6B, RASSF8, CCDC40, FANCD2, SDHAF1, CT75, CYP2R1, AP000943.1, ERG28, TCF7L2, STAT1, BAZ2B, GEMIN4, SREK1IP1, TPT1, COX16, ENSG00000254860, TNK2,
PSMA4, RNF187, LRPPRC, MB, ZNF687-AS1, TMEM147, ESD, ENSG00000267598, MIR4530, BBS4, TRBV21OR9-2, KIF13A, UCK1, MTG1, AC012676.1, DUSP19, ATXN7L3-AS1, ACYP1, MIGA1, SLC25A1, DHX33, PPP1R13B-DT, HIF1A, SLCO2A1, ETV2,
PYCR2, NLRP1, BCDIN3D-AS1, PPCDC, AL354813.1, IDH3B, SIRPA, CTDNEP1, CXCL16, SLC51A, DNPEP-AS1, HPCAL4, AC015574.1, RNA5SP146, AC079313.2, SGCB, RAD21L1, LINC01126, ENSG00000237154, KIF22, GRAP2, ARHGAP22, MIR6893, CDK8P1, ENSG00000274541,
YES1, AC018731.1, LOC124901619, TP53BP1, BCAP29, COMMD9, AL136131.3, CFAP184, TJP3, AC010319.3, MIER1, RNU7-179P, PLXNC1, LINC00896, ENSG00000263212, CALCR, AL353801.3, LINC01778, HAUS1, OOEPP2, RAF1, IGLV1-47, ENSG00000257545, AL359706.1, PPM1B,
AC073314.1, CIT, YIPF7, SPO11, ENSG00000233058, NAPA, ARAP3, ETS2, AL035420.3, AMER1, DUSP5, GOLGA1, ZNF597, TMEM131L, VLDLR-AS1, PPP1CB, RNF6, LOC105370645, PRKAG1, FOXE3, ENSG00000260742, NFKB2, ADORA2A, PNO1, YWHAEP4,
PIP5K1B, PPP1R8, SBNO1-AS1, ZNF467, AP001160.3, CLCC1, PIGB, NSRP1, ENSG00000273004, STK16, PEX3, LIAT1, FDXACB1, SH2B3, AC005759.1, CYP2T1P, SEMA7A, LINC01029, COL12A1, EXOC3, SLC38A2-AS1, ENSG00000263884, ZIC1, CASK, NFU1,
TNFSF12-TNFSF13, ENSG00000256100, ZNHIT3, ENSG00000267334, PPP2R5D, VPS9D1, SCAPER, ENSG00000204685, CTSB, MCM7, PRR15L, UBE2Q2P7, TRADD, UBP1, REXO5, DDA1, ENSA, ARF4, RBPMS2, PIGC, EIF4B, ALKBH6, ENSG00000229970, ARHGAP32, PTGES3,
MIR5695, DDX52, CPNE8, CCPG1, EFHD1, PYDC1, KRT85, AC107982.2, MICOS10, BACE1, LINC01558, UBAP1L, ZNF331, H3C6, COQ6, CASC2, MTND4P12, GDF15, LONP1, SLC30A6-DT, ASPSCR1, RRBP1, ENSG00000228918, SMAD6, ENSG00000245768,
BTBD1, ENSG00000259848, SIRT4, TPBG, RNASE4, ENSG00000241353, GSK3A, AC079447.1, BMPER, CABLES1, AL499627.1, HASPIN, FZD8, MIR202HG, PPP3CB-AS1, CRYBG2, SMAGP, CYBC1, NKAPD1, IGFLR1, LYPLA2, CXorf65, CYB5R2, FTSJ3, ATOSA,
FUT8, HNRNPAB, MAGEA12, ENSG00000228274, SIRAL1, VPS4A, ENSG00000231441, LINC01586, CHST8, ATF7-NPFF, NPPC, RFC3, CLPX, COL16A1, TWSG1-DT, MIR142HG, GTSE1-DT, CCDC57, AC060765.1, ENSG00000261427, LOC105374524, NXNL2, MEF2C, ZNF804A, RPL6P21,
FAM21EP, SLC16A3, SEMA3F, ENSG00000283366, TOMM22, MAP2K5-DT, RNU6-1209P, WDR86, PHF21B, ALG8, CERS1, AKR1A1, PSMA3-AS1, CDCA8, NDUFA11, FAH, MYO6, HMGXB3, TSKU-AS1, ALMS1, AVPR1B, PSMD7-DT, CAVIN1, CNTN2, DICER1-AS1,
TMEM109, STIM2, SP6, BLOC1S5, ACD, HHEX, LRRC71, GAB4, PRDM8, PRKCD, DNAAF2, GFI1B, ZNF542P, OAZ3, GS1-204I12.4, ENSG00000239985, SYNE4, RN7SL521P, TECR, PEX11G, PFDN6, ENSG00000268957, AC092143.2, USP21, TGM5,
PHF2, EN2, FFAR2, ESRP1, SRCIN1, TRAF3, PYGM, MUC4, PRKAR1B-AS1, ENSG00000256276, FBXO45, MIR320A, C1QBP, MED9, UCHL3, UBE2D1, ENSG00000281938, ETNK2, PTCD2, KLHDC1, ANKRD52, ALG2, AL451070.1, SBDS, ENSG00000269095,
DLGAP1-AS6, RN7SL187P, ENSG00000249773, AC138028.4, IFT74-AS1, GATA6-AS1, LCP2, PEG3, ZNF771, ENSG00000214796, TP53I11, SLC6A4, DNAAF9, FAM76A, RAB8B, TARBP1, PLA2G4B, RNA5SP359, ENSG00000240006, UHRF2, ENSG00000233480, ENSG00000235035, MICU2, TOP2B, PDIK1L,
GPR37, HSPA2, PHYHIP, SYPL2, ITPR1-DT, COPS7A, STYXL1, GSPT2, ANKRD13C-DT, HMGN3, CCDC24, ENSG00000225234, SETMAR, FZD5, CENATAC, SPTY2D1, TEP1, EGR1, ENSG00000215023, VAPB, CLDN16, LOC124900430, GALNT4, ZNF280A, TGFB1,
KSR1, LINC01585, ENSG00000281873, PPP4R2, LRP2BP, RASAL1, SP110, MRPS31P5, AL358933.1, ENSG00000271099, AC087190.2, S1PR3, HOXC13, AGR2, MRPS24, SMPD4P1, ZMYND8, ZIC3, AC099552.3, SNORD4A, LOC101927708, PFN4, EYA1, PYGL, INSIG2,
GIPC3, FUCA2, CCNYL1, NENFP1, FLNA, AL356441.1, ENSG00000261717, AL031848.2, ASIC1, LNX1, MIR1271, THY1, ENSG00000257622, CYRIA, AC131212.1, LOC124902769, NUAK2, NDUFAB1, EML2-AS1, SP8, IRF6, METRN, FCF1, WDR45, ACVR1B,
ABCD4, LRRC61, ENSG00000176124, SLC35D2, KLF7, PISD, ZFYVE26, DCLRE1C, EFHC1, HLA-DPA1, MTDHP2, IMPA2, SDCBP, LINC02179, BICDL1, ARFGAP2, ENSG00000237206, FNBP1L, KCTD17, AC026495.1, AGMAT, AC004597.1, NECTIN1, ZCCHC18, ENSG00000277108,
SOX9, AP001266.1, UBE2Q2P12, ENSG00000263551, PEF1, ST20-MTHFS, FARSA, KNOP1, SLC7A11, LOC101928087, LINC02139, USP20, KCNJ6, THAP11, NINL, RNF144B, ENSG00000269388, ENSG00000182257, VCL, TBC1D16, LOC100506235, MRTFA, POLRMTP1, LEPR, PIP5KL1,
WEE1, TTLL11, RPL18, AMANZI, TRNAU1AP, BMF, MIER3, LMAN2, LOC100507250, JUNB, ERICH6, AC010503.2, PSMC2, ENSG00000249319, DDX19A-DT, EPB42, CERS2, RNU6-778P, ENSG00000228161, CCDC150, ENSG00000229413, PARD6A, ENSG00000237980, ENSG00000234690, ANKRD6,
BBC3, CORO1B, RPL19, ZC3H11A, MIR4309, EPB41L4A, AKR1C1, METTL14, FRMD5, SLC6A15, SRR, LIMCH1, PAPOLB, DNAAF4, PKNOX2, TMEM273, PRPF38A, ENSG00000230955, AC138028.6, PRKCI, PSMD14-DT, MCOLN1, ZFP90, ENSG00000256007, GATAD2A,
SYNE2, CRELD1, CETN2, AP1M1, AC012150.1, ENSG00000253618, AGBL5-AS1, NBPF1, ENSG00000267359, NMNAT1, ALDOC, ENSG00000272273, DRC10, PTPN11, TET2, CTU1, LOC100129847, CNOT10, SYNJ2, HEXIM2, ENSG00000279366, GPR68, CPVL, DACT3-AS1, NETO2,
ENSG00000244649, ELOA, USP2, Z69720.1, LNX1-AS2, USP43, LOC105372705, ADORA3, TINAGL1, AC012306.2, MIA, PHOSPHO1, ANGEL1, PEX7, SUGCT, NME1-NME2, ENSG00000272556, ENSG00000248727, SH3PXD2A-AS1, NDUFB10, TDRP, AL359397.1, LGALSL, ST13, ZNF354C,
UQCC3, C1orf74, SNRPB, TBC1D2B, CTNNA1-AS1, DOCK5, LOC124909376, TMA7B, CTNNAL1, QDPR, AL137856.1, ZNF274, SIAH2, PTRH2, MYBBP1A, ENSG00000246596, TSNAX, ENSG00000258125, LAMTOR2, ICE2, SIGMAR1, YIF1B, RNU7-115P, ENSG00000200084, FAF2,
NUP107, ACRBP, POGLUT3, NT5C2, SMYD2, AC127496.2, TZMP1, SLC35D4, LINC02981, ENSG00000263917, CREB3, SLC9A8, ZNF816, ESF1, LHX1-DT, NDUFB6, PDIA4, MYDGF, DHX35, DKK3, MIR5188, LNPEP, MAGEF1, VPS41, FRMD8,
ZFP3-DT, USP19, MISP3, QSOX2, LINC01229, NOL4L-DT, SENP2, SLC35G1, ENSG00000232104, BLMH, ZBTB20, ZNF567, IGLCOR22-2, PELI1, SUN2, CD52, GDAP2, RERE, FAM86MP, ENSG00000224441, GLT8D1, ENSG00000186493, ABCE1, TAC4, PDE3A,
STX12, AC008687.3, RSAD2, TENT5D, MMUT, AC064874.1, NBN, NDUFC2, MKLN1-AS, RPL27P12, ASB7, SIN3A, NDUFS3, GSTO2, DYNC1I1, SAMD15, GALNT7-DT, RNY1, ZBTB5, ZNF37BP, UNC50, AC010907.2, SNX22, ENSG00000228141, ZNF286A,
FTCD-AS1, PIP4P1, JOSD1, EP300-AS1, SHFL, APEX2, URB2, BDNF-AS, AC079352.1, ZNF554, SDHAP1, ALOX15, POLR3B, ENSG00000230227, ATG2A, AOC4P, MCTS2, HS3ST3A1, NFAT5, SP100, UBFD1, MARCHF3, SNX6, ZNF880, MORC4,
LILRB5, DNASE1L1, LOC107984643, SNRNP200, ZNF529, RNU6-682P, AC116667.1, GLYATL1, AC137630.3, DLGAP5, RPL23AP82, ATXN1L, PIK3R3, DDX60L, LOC102724023, LRRC15, AC073957.1, ABAT, ENSG00000277357, PTPRF, TTLL6, AGK-DT, TMSB4X, ENSG00000227910, ENSG00000279988,
ACSL4, ENSG00000245112, ATG4B, EPS8L1, PKP2, AP001172.2, NAA35, ENSG00000258082, OTUB1, DNAH10, BPIFB2, BTF3P6, SEH1L, HS3ST6, RSF1, TGFBR2, AL135787.1, DUSP23, MTRR, ISM1, BRINP3-DT, SHPRH, ZNF669, GLUD1P2, METTL2B,
LTF, MIR3153, ENSG00000259687, ESR2, AC026803.2, MAP2K6, SYDE1, OTULINL, EIF3J, COXFA4, MRI1, DOCK2, PEG10, FGR, TUT4, LOC317727, ZNF583, PSG4, ZNF699, ENSG00000252425, OGT, ADPGK, STAG1, FLAD1, HDAC11-AS1,
DLG3, ENSG00000204860, ENSG00000280046, KIF5B, ZKSCAN2, SNX25, GTSE1, ADGRB3, FOLH1, ZNF550, PCDH10-DT, THUMPD2, TPRG1L, NOTCH2NLA, ZNF692, LRIG1, SF3A1, PUM1, SLC71A1, ENSG00000232480, AC074099.1, WBP2, PCNA, CLDN1, LMCD1,
FRG1, ENSG00000214132, ZNF747-DT, SMAP1, KDSR-DT, SGSM1, IFRD2, DNAH11, LSM11, SHC1, AC007405.2, GCFC2, SQSTM1, LINC01972, PSEN1, SYBU, RAB14, RPS26, RAB31, MYT1, ARFGEF1, PSME3IP1, PROK2, CPS1, RPL35A,
TRIP11, SNX10, NHSL1, FBXO21, ENSG00000270607, SLC7A5, SLC16A10, ENSG00000255139, ILF3, POPDC3, XRN2, ENSG00000267737, PPM1H, ENSG00000276302, MIR1-1HG, RRN3, CADPS2, ZKSCAN1, C20orf204, TMEM79, COA3, PGM2L1, SLC38A4-AS1, IKBKB-DT, ENSG00000271949,
TAFAZZIN, LINC01446, GRB7, ENSG00000272562, YWHAE, ADAP2, C19orf81, AP006621.4, GATAD2B, IQCC, MAJIN, CYP17A1-AS1, USP7, ENSG00000230521, EIF4EBP3, PEX12, NAAA, FXYD6-AS1, LRRC23, LOX, SOCS5P5, NRBP1, PCBP1, GIPR, FBXO36,
ENSG00000224086, SEC22B, DDX1, ASB1, RAB6A, POLR1C, GTF2E1, OVOL1, MIR6821, ALKBH4, JPT2, MIR6879, RIN3, FKBP14, FGD5P1, TNFAIP3, IL15, SIRT2, MIR4325, KIAA0753, BCL2L2, APRT, ATF6, SNORD115-42, CHST2,
POFUT2, H3C13, RALGAPB, TMEM61, ENSG00000183148, DTWD1, ENSG00000238132, MARVELD2, NAGPA, CDK7, MREG, NOPCHAP1, CTBS, CFAP58-DT, FZD1, H3C7, TTLL10, RAB17-DT, ZNF317, ST3GAL6, ZNF496, CLPSL2, C11orf65, PDRG1, MAIP1,
PBK, RNASE8, GNA14, AC005391.1, BMP8B, AC093904.1, TSTD3, BPI, KIAA1958, DNAJC8, P4HTM, AL020996.3, ANXA5, NDUFS8, EXOSC1, CLSTN3, CPA4, EEIG2, NLGN2, LINC02453, ENSG00000237090, MYCBP, AC084876.1, LEFTY1, AC009229.1,
ENSG00000245904, PLA2R1, RPPH1, COX11, AXIN2, FRAT2, ATRN, HES7, LINC02609, JMJD4, GPATCH2, C3P1, FCHO1, PARGP1, SCFD2, EIF2AK4, ENSG00000283040, PCK2, CHLSN, SESN3, CMKLR2, ENSG00000279361, MTCP1, LIG3, COPS7B,
DNAAF19, ENSG00000235695, GLB1L2, ENSG00000278683, MBD3L1, ORMDL3, ENSG00000283515, PLEKHF1, ENSG00000231931, ENSG00000233170, H2BC15, TTC17, SNAI2, PMS2CL, SPSB4, USP30, AC004839.2, EHF, PPWD1, ENSG00000269139, RNA5SP174, NICOL1, FOXRED2, ING4, TMEM175,
ENPP4, ENSG00000233836, ENSG00000226840, RNU6-893P, CRLF3, DTX2, NR1H3, ENSG00000246889, ZDHHC12, SPATA2, TDRKH-AS1, CYB561D2, PHF20, WDR87, RNA5SP324, ULK4, ANAPC16, MRPS33, NEK7, SPIDR, DNAAF8, FAM168A, FIS1, SIRT3, MCAM,
ANKRD42, SDK1, ENSG00000254973, RAD23B, TONSL, DOCK10, PEPD, HSPA12A, RPL7P49, GCLC, NPAS1, NABP2, ANXA6, DPP3, NLRP7, P4HB, ENTPD1-AS1, LIPT2-AS1, ENSG00000156273, MIR3190, MRPL49, RGS20, RFX7, ENSG00000226074, CLEC20A,
ZNF407, ZNF888, PMS2P3, CERCAM, LINC02175, RPL39L, DACH1, MYL12A, ICAM5, PAK1IP1, AL450992.1, JTB-DT, FEM1B, MAGOH, PKN3, MEIKIN, ENSG00000279613, STRAP, GTPBP6, ENSG00000268107, SP5, AC018553.2, IFT56, ZNF320, ENSG00000224157,
MTRF1, DRG2, ENSG00000272741, ENSG00000257052, MRPS5, ENSG00000233098, ANXA3, TBR1, NMT1, MET, ENSG00000250909, SASS6, TUG1, STARD3, TATDN1, GPSM3, VAC14-AS1, CDR2-DT, TXNRD2, ENSG00000229862, FAM111A, ZNF714, DHX30, COBLL1, GAL,
RBAK, ZNF646, ARHGEF4, EXD2, THRB, HDHD3, PGBD4, CREBRF, SMIM14, KANSL1L, ZNF667-AS1, HIKESHI, PGGT1B, ELF1, IDH3A, GPC5, SLC5A6, ENSG00000229666, S100A13, AIFM1, LINC02210, TXNDC15, ENSG00000170919, HDHD2, SLC35A3,
H4C8, LINC02722, TYK2, NAXD-AS1, ARPC5, ARHGAP42-AS1, AC022784.3, AC078852.1, EPHB6, MIR345, AP001046.1, C4BPB, LAPTM4A, ENSG00000279713, MAGIX, IFFO2, PDE2A, PPM1M, AL161668.1, IKZF2, EBPL, MNAT1, NEURL4, FGFR1OP2, NDUFAF1,
ST6GALNAC4P1, FAM161B, NCOA5, DUSP4, LINC02145, ATP13A4, FHAD1, MAP3K12, CZIB, PRRC2A, SUPT6H, SSC4D, ENSG00000277479, ENSG00000283580, HOTAIRM1, B3GNT9, ENSG00000269303, CTNNA1, UGP2, ZNF687, ECHDC3, THUMPD1, ROR1, ENSG00000239445, DNASE1,
TSC22D3, SNORD25, SYT17, TEX48, THAP5, XKR9, LINC01180, ENSG00000260851, ENSG00000248101, ROM1, TBC1D5, SEPTIN7, C21orf91, UTP11, TES, TOP2A, TBX15, SPAG5, MYL6B-AS1, RNF7, MSX1, NDUFAF6, ENSG00000277971, METTL23, OR7E91P,
DORIP1, Z82214.1, RNU2-72P, ANKRD13B, DAP3, HSPA5-DT, BBS5, DANT2, NOMO3, ENSG00000279964, RN7SL127P, AL020997.2, SSPOP, MIR4727, PHF11, USP49, HECW1, BZW1, AC114271.1, RN7SL452P, HSDL1, ABCA4, ALDH3A2, UBXN4, BACC1,
ANXA7, ENSG00000224897, KCTD6, CIMIP1, EEF2KMT, H2AC20, ENSG00000273784, PLEKHO1, CYP26B1, GGH, YAE1, BRIX1, FAM13B, SEC22A, FHL1P1, SFR1, DUSP12, EEF1AKMT1, NMD3, IFIT1, EHBP1L1, PANK3, CDK5RAP3, GDAP1, AL360268.1,
HNRNPM, LINC01756, TDRD1, hsa-mir-423, ENSG00000280671, ALDH7A1, AL162231.2, ENSG00000226819, MED27, ATP6V1FP2, CCDC124, LOC124900210, AC073508.3, PPP5C, BSCL2, ZNF695, HCCS-DT, PLCH1, SCUBE1-AS1, PRRG1, CCNI, TERC, AC027801.1, PAXBP1, ANKFY1,
KRABD2, EPB41L4A-DT, BPTF, LHFPL4, TGIF2-RAB5IF, PAQR9, TNP2, PSMB5, MAP3K2, POLR3A, AC005288.1, HK3, AF067845.4, NAPEPLD, COPZ1, FOSL2, YARS1, ENSG00000255581, NUDT16L2P, USP2-AS1, CRIPTO, RNF44, AP3B1, KBTBD11-OT1, C12orf60,
TMEM100, AP000879.2, SLC35A1, PDE8A, PBX2, SDE2, LOC124900449, PHF12, ZNF318, RDX, MRPS7, RAPSN, BMP8A, DYNC1LI1, ARHGEF1, TMBIM4, ENSG00000263627, FAM218A, NRBF2, TXNDC2, AC009133.4, RNU6-1, CLEC16A, ENSG00000217862, SULT6B1,
NIBAN2, TSSC2, VCF2, MAFG, DISC1, USB1, ENSG00000278898, ID3, NPHP3, EPOR, HMCES, ADAM15, SCARB1, ADM2, LOC101928401, C6orf132, AC113189.1, TMF1, QPCT, PRKD3, H2BC18, RWDD3-DT, CNTRL, MAML3, LINC02482,
NCOA2, PIGS, ENSG00000279908, PPP1R3E, RADX, ZC3HC1, RRAGC, LAS1L, ADGRE5, NPNT, UBE2Q2P6, KEAP1, ZSCAN22, ENSG00000124593, CLDN23, ARF3, TEPSIN, ENSG00000253385, TXNDC9P1, ENSG00000272145, SLC9A7P1, NR4A1, C17orf113, TM4SF1-AS1, NPPB,
AC100786.2, TMEM167A, RASSF3, KLF16, ECSIT, ZNF75D, SLC60A2, C14orf93, AL390778.1, GATA1, PFN1, LERFS, ENTPD4, ZNF593, NDUFA13, ANGPT1, TMUB2, HDGFL3, DEPTOR, FBN1, CDC25B, SNORD12C, SRSF10, RIOX2, CCDC120,
PRPF39-DT, DRAP1, TIRAP-AS1, TBL1XR1, RPS6KA3, NPEPPSP1, RN7SL832P, ENSG00000235214, ZNF84, ARRDC4, NDUFS4, LOC124906209, ZNF625, ARHGAP24, MZF1, SMARCAL1, EMC1, LOC339666, CYLD, AC005899.6, HAUS4, RHPN1-AS1, LINC02704, CSNK1G3, NPFFR2,
CPA5, TMEM9B, EIF2B3, AP003419.2, LHX1, Z98884.1, ENSG00000254271, NPDC1, PDZD7, SYN1, TC2N, ADAP1, LOC101927344, RNF169, LINC01089, TCAF2, GMNC, SLC25A53, OMA1, CARD8, ITGA9-AS1, NES, ZNF212, DMPK, ENSG00000257135,
ACSL3, AL360012.1, SPCS3, ZNF528, SF3B3, C10orf105, TMEM106C, UBE3D, RPS28, GRIN2A, ENSG00000251569, SRGAP2C, MAPRE3, ESCO2, ENSG00000279859, MTERF1, ENSG00000267261, INPP5E, TFIP11-DT, ENSG00000258748, SRGN, XKR8, PKP4, TMEM65, DISP1,
PSMD5, NTHL1, LRRC75B, RBM42, TNIP1, L3MBTL1, RPS10-NUDT3, PRKCQ, SCARNA13, AC008897.2, ENSG00000203462, JARID2-AS1, BRSK2, EIF4EBP1, RNF216P1, PHLDB3, DHFR, FBXL4, IGLV2-14, NBPF12, STK40, AP005328.1, LINC00242, LOC105370941, RPS15AP19,
BAG2, ENSG00000271853, TUBA3FP, RAB5B, NRCAM, NIPAL3, VASP, ENSG00000275359, GLOD4, ITM2B, ATG101, SNAI3, RAVER1, MIR7-3HG, XAB2, PLEKHB1, GOLM1, RPL36AL, APOLTP, GDNF, GPX1, VSX2, TNFRSF25, PIKFYVE, COX8CP1,
RC3H1, CTNND1, ENSG00000278592, AC061961.1, UBL7-DT, KLHDC2, SPEF1, ZNF408, ZNF738, ZNF92, AC007563.2, ENSG00000270504, SNORD101, ANKRD53, ANKRD13A, DIAPH3, MXRA8, S100A2, TUSC1, ENSG00000225978, FBXO10, ZDHHC16, RNU6-1055P, CCT6A, ITGA11,
CAMKK1, MRRF, LINC01451, AC007686.3, GNPTG, ETFA, ANKRD11, CLIP2, ENSG00000279813, AL136172.1, POLD1, AKAP8, ENSG00000224725, ATPAF2, LRRK2, AIP, TIMM17B, ENSG00000273154, ENSG00000261147, ENSG00000266236, ATP2A1, ANAPC15, THOC3, AC009495.3, ENSG00000277599,
AC022364.1, ILRUN-AS1, ENSG00000275945, KCMF1, BHLHE40-AS1, ENSG00000234076, EEF1E1, SNX27, MYL6, ZSCAN10, HYKK, STOM, PYGO2, RAB30, TLE4, ARHGAP17, ENSG00000231920, CRACR2B, ENSG00000226756, GALNT6, LRRC46, SDHAF3, TM4SF1, C2orf92, STMND1,
PROX1, ENSG00000258815, TNFRSF12A, KCNH2, LMLN, TRBV6-7, NDUFA12, EOLA2, SRSF2, MIEF2, HACD2, DUSP3, ENSG00000270494, ZNF121, HYPK, RBM33, PHIP, RASD1, CC2D1B, ENSG00000203546, MRPL30, TENM3, CHCHD10, BAZ2A, SLC2A12,
HNRNPH3, LINC00624, IGFBP7, H2AC15, ENSG00000177418, TRIM24, OAF, NEDD9, CIAO3, AL121906.1, CEP19, GNG7, FOXC1, EHBP1, ILK, CPT2, AL121985.1, GON7, CDK5RAP1, RCSD1, UBE2E1, PTPRCAP, AC073389.1, TFAP2A, HMGB2,
ENSG00000242337, DHX16, MRPL43, MFRP, CDKN2B, ISCA2, MAPDA, TFAP2C, RCHY1, ABHD12, ARSK, AHNAK2, RNF114, KLF5, ANKRD34C-AS1, ZNF3, LINC01679, NDUFV2-AS1, PPP1R10, HEXA, AC027307.1, ENSG00000251467, MAP2K4P1, MED19, NOSTRIN,
ARSD, AC016526.4, Telomerase-vert, LINC01668, AKAP1, ENSG00000223478, PPP1R35, SNORD95, PAX2, FAM120B, PTGER4, SNORA77, SRRM2, CRPPA, ENSG00000258376, RECQL5, NDEL1, C9orf40, MARVELD3, PCDHGA2, TMEM87A, LINC01569, AC008763.1, ZNF670-ZNF695, ITPR2,
CCDC39-AS1, AC023794.5, DYNLL2, RPL36A-HNRNPH2, DUT, MTRES1, PTCD1, CNGB1, LOC124900394, UAP1L1, DEAF1, BCLAF1, MAN2A1, CIRBP, ZNF559-ZNF177, ENSG00000258653, ENSG00000263620, SPATA17, UBIAD1, ENSG00000215790, PBX3, BIRC6, SDHD, XPNPEP1, GRK4,
FBXO5, AC002470.1, AL137802.2, ANKDD1A, CDCA5, ADGRF1, ENSG00000214646, ATP5PB, AC003965.2, R3HCC1L, BRD3, HLA-K, KPNA7, POLR3GL, AC008572.1, NME4, PSMD6, ARG2, ENSG00000275198, AC020928.2, AC093334.1, PXMP2, TMEM134, LINC03052, RAPH1,
CREG2, MIR3167, ZNF280D, CCDC25, EDEM2, CASP2, OGFOD1, AL357673.2, ZNF37A, GPRC5D-AS1, EFR3B, MIR146B, ANO10, ENSG00000255045, TMEM127, CLPP, MRPL39, ENSG00000257512, MAP3K5, AC091965.1, VPS33B-DT, LINC00964, LIAS, LRPAP1, PRTFDC1,
ENSG00000251131, PCNX4, RPS2P50, VPS28, CEMIP2, CERS4, AKIP1, STAT2, STARD7, LOC105370791, PPP6R1, GPKOW, RHOD, ZNF319, GCC2, ARAP1, ENSG00000272647, LONRF1, MYL12B, FIBCD1, DHX58, LPGAT1-AS1, TMEM263, BECN1, ZNF564,
ENSG00000133475, GALNT12, POLR1G, ENSG00000275693, ZNF833P, AL392046.1, DUS2, ATF2, ENSG00000223653, ADNP, COMMD1, ENSG00000255432, RNF215, MAPK8IP3, TMEM51-AS1, OSGIN1, DNMBP, NAT14, ARNT, CXXC1, VPS26B, BCL2L11, GOT1, ENSG00000218027, CNOT2,
OGFR, RCOR1, ENSG00000266824, ZDHHC4, TCF24, PAFAH1B3, MTHFD2P7, LENG8, CDC123, MIER2, ENSG00000198106, SNHG25, ENSG00000273345, AC009305.1, CCSER2, MANBAL, DCUN1D5, MAPK9, BRINP3, C11orf96, ST3GAL4, ADAT2, WWP1-AS1, BCL2L1, TYRO3,
YME1L1, LOC107984948, SNHG21, CDK14, HEATR5A, AL078587.1, SNORA26, TSPEAR, WDR81, ENSG00000258999, ZNF630, CYGB, SELENON, DNAAF10, ENSG00000271918, PLBD1-AS1, AL035701.1, ENSG00000270992, LOC100419293, ENSG00000267475, AMZ1, MRPL4, CHRDL1, REL, NAMPT,
ZNF195, ENSG00000272931, RGS3, UBE2N, ENSG00000272721, LOC100420532, DRC4, CSNK2A1, HOXB-AS1, SALL4, GCAT, UEVLD, OCLN, DENND5B, PTPRH, AC009097.2, ENSG00000226659, TTK, RRP8, PRND, USP11, FBXW8, AC027682.6, ENSG00000250061, PABIR2,
CBX6, IL1RAP, FLT3, ADAMTSL3, SNTB2, ZNF410, PCDHGC3, CYP2F1, METTL16, EIF2S2, LOC100419318, LOH12CR2, RNVU1-19, LOC101927377, MAD1L1, GLRX3, ADAMTS15, FLJ13224, TMEM160, WDR19, LINC01806, ZNF225, RN7SL538P, CHMP7, SNHG7,
ZNF790-AS1, RIPK2, VPS37B, IKBIP, GAB1, ATP5MF, ENSG00000223725, ELP1, ENSG00000256514, OS9, ENSG00000280148, AC096536.2, SCN8A, AMBRA1, CIB2, PVR, SHLD2, ENSG00000280852, SLC1A7, SEPTIN7P11, NPRL3, CXADR, SEC24B, MAP3K4, MRPS16,
HSD11B2, SYCE1L, NRAV, CFLAR, LIMK2, ST6GAL1, PTER, ZNF507, TUBB8, KCNH5, VPS52, GRHL2-DT, ENSG00000267422, ZC4H2, FASTKD1, ENSG00000226592, CEND1, UMAD1, ENSG00000177738, MAP1S, ISY1-RAB43, MIR148A, HYOU1, TMEM145, ENSG00000256966,
ENSG00000262728, ENSG00000260093, ZNF200, WNT10A, SH3YL1, CDC42, HAUS2, UPK3B, LSG1, TMEM185B, USP47, AGTR1, DEDD2, MIR4449, ARHGAP11B-DT, ENSG00000226314, RPL22P18, LINC00457, SAMD4A, PSMB7, ENSG00000273961, SPRY4, NECAP1, CHROMR, PGCKA1,
ZNF540, TK1, MIR7159, TBC1D32, CPEB2-DT, ENSG00000223782, AKAP11, ENSG00000251298, SRGAP1, UTP25, ALPL, ATP11B, AP003774.1, MYL2, AGFG1, DNAI4, MAP3K9, ENSG00000272869, ATP6AP1, MIR6085, SPSB1, RPLP0, ENSG00000188185, CD81-AS1, ENSG00000229989,
ENSG00000176222, FN3K, CSTF3-DT, COL4A1, MYEF2, RN7SL657P, CCDC22, FAXC, AC040934.1, TKT, CDCA2, AL512506.1, DMRTC2, MMAB, AC138207.4, CREBL2, AP001432.1, SPIN2B, SLC7A11-AS1, PGRMC1, ENSG00000271664, CAMK2G, SNX33, UBAC2, DAD1,
SCAF8, CRABP2, MEF2C-AS2, XRRA1, MYRF, PPFIBP1, STAT5A, NFKBIB, ENSG00000272752, LINC01703, SATB2-AS1, SEC61A1, LMO7-AS1, ENSG00000257341, ENSG00000233723, STRADA, AC015871.4, DPY19L3-DT, AC040914.1, ENSG00000258732, RNU1-125P, KHDRBS3, PRX, ITPK1, LBX2,
KARS1, SLC24A1, TMEM222, WASH3P, PPDPF, ATP8A1, RRS1, ZBTB12, CYBA, HIRA, PLPP7, PRPSAP1, NR2C1, ENSG00000259467, GHRHR, RNU6-781P, KLHL18, PLBD2, PRAMENP, DGAT2, MRPS31, LINC00885, ENSG00000282381, SENP3, MON2,
HNRNPA1, ENSG00000255972, CCDC159, HMBOX1, MPDU1, PHGDH, FICD, LOC112268270, EPN1, DISC1-IT1, SH3GLB1, ENSG00000255900, NKD2, CCDC90B, MIR9-1HG, LOC105369728, SH3TC1, BMP2K, TWF2-DT, SETD6, SPINT1-AS1, SRFBP1, MITF, C1QTNF5, CRISPLD1,
LONP2, PLCB2, PREX1, SLC36A4, DSCAM-AS1, FBN1-DT, IMPDH2, GTF2F1, TDP1, MPZL3, TAF9, ADGRD1, TUBB4A, ENSG00000227036, AC090970.1, ENSG00000267280, CGNL1, KMT5AP3, AC109322.1, ENSG00000270876, PRPF19, ABCA13, TRRAP, CHCT1, LOC124901048,
ACER3, VDAC3, TRIP4, NBR1, NOL8, SNAPC1, U2AF1, TNFAIP8, ASAP3, ENSG00000235988, AC126175.2, FBXO48, BCL10, MORC2, RNF207, SNRPN, DNAJC27-AS1, AC020659.2, MNX1, MSRB1, PPP1R14B, AL137076.1, KLHL25, ENSG00000256774, ANO4,
PRKAA1, SUSD6, TNFRSF8, CDH15, PREP, LINC01015, FLT4, B4GALNT4, ANKRD17, TSGA10, RAB23, MEAK7, TMEM64, COL25A1-DT, PCBD1, TPTEP1, TMEM141, TFB1M, DBT, LINC01116, AP001453.1, DDX11-AS1, KNCN, ELAC1, SALL3,
SERP1, TRMT13, GNLY, RGL3, WTIP, ACVR1C, DOK4, MIR4736, H2BC9, E2F6, ILF3-DT, LOC124905119, RNF19A, MICA, GRID1, CHRNA1, CANX, LOC100996660, CLK3, ENSG00000270562, CDK5, TAMALIN, ZFYVE9, LINC03143, TWF1,
PTPRK, COX7A2L, RNU5D-1, ENSG00000248278, COCH, PGLYRP1, NBDY, ENSG00000241069, AC021134.1, SMG6, ENSG00000239443, SYNE3-AS1, EXOSC4, JAK2, NTN4, ZNF568, ENSG00000279689, ANKRD36, UBE2R2, KCNIP3, IGFBP5, SUMF2, PTMS, SGK1, RPS6,
VPS35, SHISA5, IL2RB, ZFP14, NKIRAS1, TSC1, TUBBP1, CDC20B, PRRT1B, LINC01011, MED11, SLC4A1AP, ENSG00000260657, TSC22D1, CNPY2, APOO, PROCA1, SLC29A3, SBK2, TTC3, ATP23, AC106795.3, MIR4453HG, BHLHE41, CORO1C,
DDX23, SRSF7, RIOK3, CHST7, DYRK3, LINC02291, C12orf56, RPSA, EED, ENSG00000283549, ZNF174, SNORD13, NEIL3, NDOR1, RAB39B, ANKRD29, PCID2, LOC124903956, STAP2, ENSG00000275772, MAP4K4, AL451069.2, TNFRSF1A, TTC39B, COQ4,
CDKN2B-AS1, EIF2AK3, TMEM198, TRCG1P, TTC5, JMJD8, TTI2, ENSG00000243352, PRKCZ-DT, EXOC7, RNF170, KCNK4-CATSPERZ, AC027277.2, AL356859.1, NAA80, TTF1, COPS8, SAMD4B, RN7SL364P, KCND3, NCOA4, MSH2, SLC25A21, NDUFV2, ENSG00000257954,
DPF3, APLF, TCOF1, SLCO3A1, TMEM98, PNPLA8, H2BC11, NHLRC4, SPTSSB, TRIM62, ELAC2, MEG3, ANKRD11-DT, LINC03009, SLC12A4, RNF135, ELF2, C2orf15, TASP1, ENSG00000255110, ENSG00000223791, ENSG00000217566, ENSG00000278993, DZIP1L, ASL,
NOP14, KMT5C, PSG2, STT3B, LCLAT1, LAMA5, ENSG00000214125, ZCWPW1, TAF10, USP18, ANTXR1, POLR3H, LOC101927993, AC130343.2, ENSG00000228288, HEBP1, ZC3HAV1, ENSG00000253258, ELP3, TBC1D15, ICA1L, LTA4H, AC073263.2, SH3BP1, RN7SL556P,
ENSG00000235008, RNVU1-2, RASGRP4, ENSG00000280987, ENSG00000255508, SUCO, CCHCR1, MAST2, SHMT2, LINC00471, SMC4, ENSG00000111850, AL354892.1, HMGXB4, OXR1, CRYBG1, ANGPTL6, LINC01252, POMK, ENSG00000204188, AC010205.1, MTX2, ENSG00000249967, EI24, UBA52,
LINC02772, PLOD3, EEF1A1, TMIGD3, PALD1, PYROXD1, ESYT3, MAN1B1, FRG1-DT, TWNK, ENSG00000227492, IFT140, HMG20B, BAK1, MAN1A2, LINC02026, ENSG00000275121, BRWD3, FLNC, ENSG00000225039, ENSG00000267002, KCNC4, EBF4, TSR2, FOXN2,
UTP6, RELA, FITM2, IGHA1, TRAK1, RPS6KB1, ETV4, MAD2L2, PLCD1, CAMSAP1, IPO11, GLRX, RNU6-9, PRADC1, SMPD4, CERS6, CEMP1, MIR4425, ENSG00000226677, PODN, ARID5B, ENSG00000247324, RILP, ENSG00000224647, TMEM18,
PIEZO2, ARMC1, AFF4-DT, ECE2, SESN2, FOXK2, PRC1, MIR200C, AC010997.5, TMEM42, MT1E, TBC1D17, CIMAP1B, ANKRA2, LINC02288, UQCC2, ENSG00000244676, FSTL4, DDAH1, ENSG00000279865, PDCD6, ENSG00000279884, CISTR, PPM1F, AC090527.3,
GATA2, VTRNA2-1, SLC19A2, ANKRD34A, PLAUR, ZKSCAN5, AC079174.1, PAFAH1B1, CRTAP, ENSG00000265451, TLE5, RAVER2, PELO-AS1, HOXB4, ENSG00000253549, AL137078.1, LOC124906685, ENSG00000279711, AC005082.1, EPG5, ENSG00000133961, SDHAF4, TSPAN9, ZNF584, TMEM37,
MDGA1, MTIF3, BIN1, KCNJ2, LUC7L, SH3BGRL3, KCNK6, AC093620.1, SFXN5, AC087388.1, ENSG00000237361, ENSG00000261725, PDCD10, NFIC, KDELR1, MTO1, MTAP, LRP4-AS1, ADGRA3P1, TMEM130, CDK10, ADNP2, DISP3, IGF2BP1, SNX16,
SLU7, PLCG1, ZNF681, AARS1, SLC2A4RG, PELI2, ENSG00000228393, ANKHD1, ENSG00000225506, S100Z, PPP2R3A, R3HDM2, ENSG00000259493, RARS1, GIPC2, LRRC27, AC023421.2, CDS1, DCP2, RPS3, MPO, LOC100421100, FMO5, AC087289.2, PCMT1

Factor: NELFE (negative elongation factor complex member E)
